(S)-PROMETHAZINE
Homo sapiens, Probes & Drugs

Targets (5):
- ALOX15 (arachidonate 15-lipoxygenase): biochemical pActivity 4.8
- CHRM1 (cholinergic receptor muscarinic 1): biochemical pActivity 6.8
- CYP1A2 (cytochrome P450 family 1 subfamily A member 2): biochemical pActivity 5.5
- CYP2D6 (cytochrome P450 family 2 subfamily D member 6 (gene/pseudogene)): biochemical pActivity 6.1
- HSD17B10 (hydroxysteroid 17-beta dehydrogenase 10): biochemical pActivity 4.8
